Curated Gene Ontology annotations of one organism
Evidence codes: EXP inferred from experiment

flavanone 3-dioxygenase activity (molecular function, GO:0045486)
- F3H-2 (Flavanone 3-dioxygenase F3H2): enables, EXP PMID:31004005
- F3H-1 (Flavanone 3-dioxygenase F3H1): enables, EXP PMID:31004005

flavonoid 3',5'-hydroxylase activity (molecular function, GO:0033772)
- CYP75B138 (Flavonoid 3',5'-hydroxylase CYP75B138): enables, EXP PMID:31004005

flavonoid 3'-monooxygenase activity (molecular function, GO:0016711)
- CYP75B137 (Flavonoid 3'-monooxygenase CYP75B137): enables, EXP PMID:31004005

flavonol synthase activity (molecular function, GO:0045431)
- FLS1 (Flavonol synthase 1): enables, EXP PMID:31004005

Organism: Crocosmia x crocosmiiflora
